carnitine biosynthetic process
Homo sapiens, Gene Ontology annotations

The chemical reactions and pathways resulting in the formation of carnitine (hydroxy-trimethyl aminobutyric acid), a compound that participates in the transfer of acyl groups across the inner mitochondrial membrane.

Identifier: GO:0045329
Synonyms: carnitine anabolism; carnitine biosynthesis; carnitine formation; carnitine synthesis; vitamin Bt biosynthesis; vitamin Bt biosynthetic process
Parent terms: is a amino-acid betaine biosynthetic process; is a carnitine metabolic process
Aspect: biological process
Evidence codes: IBA biological aspect of ancestor; IDA direct assay; IEA electronic annotation; IMP mutant phenotype; TAS traceable author statement

Genes annotated directly (6):
- ALDH9A1 (aldehyde dehydrogenase 9 family member A1): involved in, IDA PMID:10702312; TAS; IBA; IEA
- BBOX1 (gamma-butyrobetaine hydroxylase 1): involved in, IDA PMID:20599753; IMP PMID:41022783; IDA PMID:9753662; TAS; 2 more
- SLC25A45 (solute carrier family 25 member 45): involved in, IDA PMID:41075780; IDA PMID:41075794; IEA
- TMLHE (trimethyllysine hydroxylase, epsilon): involved in, IDA PMID:15754339; IMP PMID:23092983; IDA PMID:27965989; IDA PMID:28045275; 3 more
- ACADM (acyl-CoA dehydrogenase medium chain): involved in, IMP PMID:16972171
- SHMT1 (serine hydroxymethyltransferase 1): involved in, IDA PMID:38615009; TAS
